GO term: mitochondrial threonyl-tRNA aminoacylation
Species: Candida albicans SC5314
Database: Gene Ontology annotations
Description: The process of coupling threonine to threonyl-tRNA in a mitochondrion, catalyzed by threonyl-tRNA synthetase. In tRNA aminoacylation, the amino acid is first activated by linkage to AMP and then transferred to either the 2'- or the 3'-hydroxyl group of the 3'-adenosine residue of the tRNA.
Identifier: GO:0070159
Parent terms: is a threonyl-tRNA aminoacylation; is a tRNA aminoacylation for mitochondrial protein translation
Aspect: biological process
Evidence codes: IBA biological aspect of ancestor

Genes annotated directly (1):
- MST1 (threonine--tRNA ligase): involved in, IBA
